Organism: Mus musculus
Source: Enrichr library miRTarBase 2017
Set type: experimentally supported targets of a microRNA
Resource: http://mirtarbase.mbc.nctu.edu.tw/

Genes (37):
Otx1, Rock1, Lsm12, Olig3, Zhx2, Lrch1, Zdbf2, Fgfr2, TPTE2, Foxk1, Fyttd1, Ephx3, Gopc, Ostf1, Magee2, Igf1, Atrn, Elovl5, Gmip, Syne2, Csmd1, Dusp7, Faf1, Ado, Arl5a,
Mkrn3, Msrb3, Lrrc4c, Itsn1, Pten, Gmeb1, Hsf2, Dpm1, Tnfaip1, Ubr3, Stxbp5, Pex13

Set: mmu-miR-494-3p
